PD233595
Homo sapiens, Probes & Drugs

Targets (13):
- ALDH1A1 (aldehyde dehydrogenase 1 family member A1): biochemical pActivity 4.55
- GAA (alpha glucosidase): biochemical pActivity 4.3
- HPGD (15-hydroxyprostaglandin dehydrogenase): biochemical pActivity 4.5
- IMPA1 (inositol monophosphatase 1): biochemical pActivity 4.85
- KDM4E (lysine demethylase 4E): biochemical pActivity 4.6
- MAPT (microtubule associated protein tau): biochemical pActivity 5.35
- NPC1 (NPC intracellular cholesterol transporter 1): biochemical pActivity 6.3
- NPSR1 (neuropeptide S receptor 1): biochemical pActivity 5.0
- POLB (DNA polymerase beta): biochemical pActivity 5.1
- RAB9A (RAB9A, member RAS oncogene family): biochemical pActivity 6.2
- RORC (RAR related orphan receptor C): biochemical pActivity 4.85
- SMN1 (survival of motor neuron 1, telomeric): biochemical pActivity 6.25
- TDP1 (tyrosyl-DNA phosphodiesterase 1): biochemical pActivity 4.9
